hyaluronic
Homo sapiens, Harmonizome dataset GeneRIF Biological Term Annotations

Set type: biological term
Association: gene-biological term associations from literature-supported statements describing functions of genes
Measurement: association by literature curation

Genes (36):
- A2M (alpha-2-macroglobulin)
- ADAMTS4 (ADAM metallopeptidase with thrombospondin type 1 motif 4)
- APOE (apolipoprotein E)
- C1QBP (complement C1q binding protein)
- CD44 (CD44 molecule (IN blood group))
- CRK (CRK proto-oncogene, adaptor protein)
- CXCL12 (C-X-C motif chemokine ligand 12)
- CXCR4 (C-X-C motif chemokine receptor 4)
- DEFB4A (defensin beta 4A)
- EGFR (epidermal growth factor receptor)
- FGF7 (fibroblast growth factor 7)
- HABP2 (hyaluronan binding protein 2)
- HAS1 (hyaluronan synthase 1)
- HAS3 (hyaluronan synthase 3)
- HGF (hepatocyte growth factor)
- HMMR (hyaluronan mediated motility receptor)
- HYAL3 (hyaluronidase 3)
- IGF1R (insulin like growth factor 1 receptor)
- IL1B (interleukin 1 beta)
- ITGB1 (integrin subunit beta 1)
- ITIH2 (inter-alpha-trypsin inhibitor heavy chain 2)
- IVL (involucrin)
- LYVE1 (lymphatic vessel endothelial hyaluronan receptor 1)
- MIR7-1 (microRNA 7-1)
- MMP1 (matrix metallopeptidase 1)
- MMP14 (matrix metallopeptidase 14)
- MMP3 (matrix metallopeptidase 3)
- MMP9 (matrix metallopeptidase 9)
- PDGFA (platelet derived growth factor subunit A)
- PIK3CA (phosphatidylinositol-4,5-bisphosphate 3-kinase catalytic subunit alpha)
- PTEN (phosphatase and tensin homolog)
- RAC1 (Rac family small GTPase 1)
- SPP1 (secreted phosphoprotein 1)
- TGFB1 (transforming growth factor beta 1)
- TNF (tumor necrosis factor)
- VEGFA (vascular endothelial growth factor A)
